GO term: guanylyltransferase activity
Species: Mus musculus
Database: Gene Ontology annotations
Description: Catalysis of the transfer of a guanylyl group to an acceptor.
Identifier: GO:0070568
Parent terms: is a nucleotidyltransferase activity
Child terms with annotated genes: mannose-1-phosphate guanylyltransferase (GTP) activity (1); RNA guanylyltransferase activity (2); protein guanylyltransferase activity (2); fucose-1-phosphate guanylyltransferase activity (1); GDP-D-glucose phosphorylase activity (1)
Aspect: molecular function
Evidence codes: IEA electronic annotation; ISO sequence orthology; ISS sequence or structural similarity

Genes annotated directly (2):
- Tent4b (terminal nucleotidyltransferase 4B): enables, ISS; ISO
- Tent4a (terminal nucleotidyltransferase 4A): enables, ISS; IEA; ISO

Further genes annotated to more specific terms (7):
Fpgt, Gdpgp1, Gmppb, Rngtt, Rtcb, Thg1l, Zbtb8os
